Relations of Homo sapiens GAB2 in curated interaction databases, through Pathway Commons

GAB2 interacts with ACP2 (IntAct) [PMID 32814053]; AGAP1 (IntAct/BioGRID) [PMID 27173435]; AKT1 (BioGRID/HPRD) [PMID 11782427, 34941261]; ANKRD28 (BioGRID) [PMID 33961781]; ANKRD34A (IntAct/BioGRID) [PMID 27173435]; ANKRD52 (BioGRID) [PMID 33961781]; ARHGAP32 (BIND/BioGRID/HPRD) [PMID 12819203]; ARL8B (BioGRID) [PMID 35844135]; BCR (BioGRID/HPRD) [PMID 15143164]; CBY1 (IntAct/BioGRID) [PMID 27173435]; CD247 (BioGRID) [PMID 11572860]; CDC25B (IntAct/BioGRID) [PMID 27173435]; CDK16 (IntAct/BioGRID) [PMID 27173435]; CGN (IntAct/BioGRID) [PMID 27173435]; CRK (BioGRID) [PMID 19380743]; CRKL (BioGRID/HPRD) [PMID 9660791, 10871282, 11334882, 11466412]; DCLK1 (IntAct/BioGRID) [PMID 27173435]; DDX39A (BioGRID) [PMID 32393512]; DENND1A (IntAct/BioGRID) [PMID 27173435]; DENND4C (IntAct/BioGRID) [PMID 27173435]; DSG1 (IntAct/BioGRID) [PMID 31980649]; EGFR (IntAct) [PMID 16253990, 19172738, 31585087]; EIF4E2 (IntAct/BioGRID) [PMID 27173435]; EIF5A (IntAct/BioGRID) [PMID 31980649]; EIF5A2 (IntAct/BioGRID) [PMID 31980649].
GAB2 interacts with EIF5AL1 (IntAct/BioGRID) [PMID 31980649]; ETV6 (BioGRID/HPRD) [PMID 15143164]; FAM110A (IntAct/BioGRID) [PMID 27173435]; FAM110B (IntAct/BioGRID) [PMID 27173435]; FAM53C (IntAct/BioGRID) [PMID 27173435]; FRS2 (BioGRID) [PMID 25159185]; GAB1 (BioGRID) [PMID 14982882]; GIGYF1 (IntAct/BioGRID) [PMID 27173435]; GRAP (BioGRID) [PMID 10391903]; GRAP2 (IntAct/BioGRID/HPRD) [PMID 11997510, 12176364, 26186194, 28514442, 32296183, 33961781]; GRB2 (IntAct/DIP/BioGRID/HPRD) [PMID 9660791, 9885561, 9973481, 10391903, 10849428, 10913131 and 18 more]; GSN (IntAct/BioGRID) [PMID 31980649]; HDAC4 (IntAct/BioGRID) [PMID 27173435]; HRAS (BioGRID) [PMID 30442766]; HSPA5 (IntAct/BioGRID) [PMID 31980649]; HSPA6 (IntAct/BioGRID) [PMID 31980649]; HSPB1 (IntAct/BioGRID) [PMID 31980649]; HSPD1 (IntAct/BioGRID) [PMID 31585087, 31980649]; HTT (IntAct) [PMID 32814053]; IFNA1 (IntAct) [PMID 31585087]; IFNA13 (IntAct) [PMID 31585087]; INPP5D (HPRD) [PMID 11402314]; JUP (IntAct/BioGRID) [PMID 31980649]; KCNJ15 (IntAct) [PMID 31585087]; KCTD3 (IntAct/BioGRID) [PMID 27173435].
GAB2 interacts with KIF13B (IntAct/BioGRID) [PMID 27173435]; KIF2A (IntAct) [PMID 31585087]; KRAS (BioGRID) [PMID 30442766]; KSR1 (IntAct/BioGRID) [PMID 27173435]; LAT (BioGRID/HPRD) [PMID 11572860, 12640133, 17043143]; LCK (HPRD) [PMID 11572860]; LCP2 (IntAct) [PMID 12176364]; LIMA1 (IntAct/BioGRID) [PMID 27173435]; LRFN1 (IntAct/BioGRID) [PMID 27173435]; LRRK1 (BioGRID) [PMID 20697350]; LYN (BioGRID/HPRD) [PMID 11971018, 19171907]; MAGI1 (IntAct/BioGRID) [PMID 27173435]; MAPK1 (BioGRID/HPRD) [PMID 12008033, 14530346, 15356145]; MAPK3 (IntAct/BioGRID/HPRD) [PMID 12008033, 14530346, 15356145]; MAPK4 (HPRD) [PMID 12008033]; MAPKAP1 (IntAct/BioGRID) [PMID 27173435]; MARK2 (BioGRID) [PMID 22883624]; MAST3 (IntAct/BioGRID) [PMID 27173435]; MET (BioGRID) [PMID 10871282]; MYO15B (BioGRID) [PMID 32296183]; NADK (IntAct/BioGRID) [PMID 27173435]; NCK1 (BioGRID) [PMID 10391903]; NF1 (IntAct/BioGRID) [PMID 27173435]; NGF (HPRD) [PMID 11466412]; NRAS (BioGRID) [PMID 30442766].
GAB2 interacts with NTRK1 (BioGRID/HPRD) [PMID 11466412, 25921289]; PARK7 (IntAct/BioGRID) [PMID 31980649]; PIK3CB (BioGRID) [PMID 10991949, 14530346]; PIK3R1 (IntAct/BioGRID) [PMID 9660791, 9885561, 9973481, 10068651, 10849428, 10871282 and 13 more]; PIK3R2 (IntAct/BioGRID) [PMID 9660791, 9973481, 10068651, 10849428, 10982827, 11334882 and 3 more]; PLCG1 (BioGRID) [PMID 10391903]; PLCG2 (BioGRID/HPRD) [PMID 12135708, 17053833]; PPIA (IntAct/BioGRID) [PMID 31980649]; PPM1H (IntAct/BioGRID) [PMID 27173435]; PRPS2 (IntAct/BioGRID) [PMID 31980649]; PTPN11 (IntAct/BioGRID/HPRD) [PMID 8596638, 9660791, 9885561, 10068651, 10391903, 10788507 and 24 more]; PTPN6 (BioGRID/HPRD) [PMID 11812650, 11895767]; RAB3IP (IntAct/BioGRID) [PMID 27173435]; RAN (IntAct/BioGRID) [PMID 31980649]; RAPGEF1 (HPRD) [PMID 11466412]; RFFL (IntAct) [PMID 32814053]; RPL7A (IntAct/BioGRID) [PMID 31980649]; RPS8 (IntAct/BioGRID) [PMID 31980649]; RPSA (IntAct) [PMID 32814053]; RTKN (IntAct/BioGRID) [PMID 27173435]; SET (BioGRID) [PMID 33961781]; SFN (IntAct/BioGRID) [PMID 19172738, 31980649, 36931259]; SH3PXD2A (IntAct/BioGRID) [PMID 27173435]; SHC1 (IntAct/BioGRID/HPRD) [PMID 9885561, 10704825, 11782427, 12135708, 14982882]; SIPA1L1 (IntAct/BioGRID) [PMID 27173435].
GAB2 interacts with SRC (BioGRID/HPRD) [PMID 10391903, 12464621]; SRGAP2 (IntAct/BioGRID) [PMID 27173435]; SRSF12 (IntAct/BioGRID) [PMID 27173435]; STK38 (IntAct/BioGRID) [PMID 31980649]; SYDE1 (IntAct/BioGRID) [PMID 27173435]; TBC1D14 (BioGRID) [PMID 33961781]; TBC1D25 (IntAct/BioGRID) [PMID 27173435]; TESK2 (IntAct/BioGRID) [PMID 27173435]; TGM4 (IntAct/BioGRID) [PMID 28514442, 33961781]; TNFRSF11A (HPRD) [PMID 15750601, 17053833]; TRAPPC1 (BioGRID) [PMID 33961781]; TRAPPC11 (BioGRID) [PMID 33961781]; TRAPPC12 (BioGRID) [PMID 33961781]; TRAPPC13 (BioGRID) [PMID 33961781]; TRAPPC2 (BioGRID) [PMID 33961781]; TRAPPC2B (BioGRID) [PMID 33961781]; TRAPPC2L (BioGRID) [PMID 33961781]; TRAPPC3 (BioGRID) [PMID 33961781]; TRAPPC4 (BioGRID) [PMID 33961781]; TRAPPC5 (BioGRID) [PMID 33961781]; TRAPPC6B (BioGRID) [PMID 33961781]; TRAPPC8 (BioGRID) [PMID 33961781]; USP21 (IntAct/BioGRID) [PMID 27173435]; USP34 (BioGRID) [PMID 33961781]; VIRMA (BioGRID) [PMID 29507755].
GAB2 interacts with XPO1 (BioGRID) [PMID 26673895]; YWHAB (IntAct/BioGRID) [PMID 19172738, 28514442, 33961781, 36931259]; YWHAE (IntAct/BioGRID) [PMID 19172738, 19608861, 33961781, 35271311, 36931259]; YWHAG (IntAct/BioGRID) [PMID 19172738, 28514442, 33961781, 35271311, 36931259]; YWHAH (IntAct/BioGRID) [PMID 19172738, 28514442, 31980649, 33961781, 36931259]; YWHAQ (IntAct/BioGRID) [PMID 19172738, 28514442, 31980649, 33961781, 36931259]; YWHAZ (IntAct/BioGRID) [PMID 19172738, 28514442, 31980649, 33961781, 35271311, 36931259]; ZAP70 (BioGRID/HPRD) [PMID 11572860]; ZBTB21 (IntAct/BioGRID) [PMID 27173435]; ZNF638 (IntAct/BioGRID) [PMID 27173435].